Disease: hyperhomocysteinemia
Species: Mus musculus
Database: Alliance of Genome Resources disease annotations
Description: An amino acid metabolic disorder that involves an abnormally large level of homocysteine in the blood.
Identifier: DOID:9279
Synonyms: homocysteinemia; homocysteine, total plasma, elevated; hyperhomocysteinaemia; hyperhomocysteinemias
Parent terms: is a Vitamin B Deficiency; is a Malabsorption Syndromes; is a amino acid metabolic disorder
Child terms with annotated genes: cystathioninuria (1); homocystinuria (11)
Evidence codes: IEA electronic annotation; TAS traceable author statement

Associated genes (31):
- Ahcy (S-adenosylhomocysteine hydrolase): implicated via orthology, IEA based on Ahcy (Rno), SAH1 (Sce)
- Ahcyl (adenosylhomocysteinase like): implicated via orthology, IEA based on Ahcy (Rno), SAH1 (Sce)
- Apoe (apolipoprotein E): marker via orthology, IEA based on Apoe (Rno)
- Atp1a1 (ATPase, Na+/K+ transporting, alpha 1 polypeptide): marker via orthology, IEA based on Atp1a1 (Rno)
- Atp1a2 (ATPase, Na+/K+ transporting, alpha 2 polypeptide): marker via orthology, IEA based on Atp1a2 (Rno)
- Bche (butyrylcholinesterase): implicated via orthology, IEA based on Bche (Rno)
- Cbs (cystathionine beta-synthase): implicated, TAS (Cbs<tm1Unc>) PMID:15622513 | implicated via orthology, IEA based on CBS (Hsa) | marker via orthology, IEA based on Cbs (Rno)
- Ccl2 (C-C motif chemokine ligand 2): marker via orthology, IEA based on Ccl2 (Rno)
- Cxcl1 (C-X-C motif chemokine ligand 1): marker via orthology, IEA based on CXCL1 (Hsa)
- Cxcl2 (C-X-C motif chemokine ligand 2): marker via orthology, IEA based on CXCL1 (Hsa)
- Cxcl3 (C-X-C motif chemokine ligand 3): marker via orthology, IEA based on CXCL1 (Hsa)
- Cxcl5 (C-X-C motif chemokine ligand 5): marker via orthology, IEA based on CXCL5 (Hsa)
- Dyrk1a (dual-specificity tyrosine phosphorylation regulated kinase 1a): marker via orthology, IEA based on Dyrk1a (Rno)
- Ece1 (endothelin converting enzyme 1): implicated via orthology, IEA based on Ece1 (Rno)
- Ednra (endothelin receptor type A): marker via orthology, IEA based on Ednra (Rno)
- F10 (coagulation factor X): implicated via orthology, IEA based on F10 (Rno)
- F12 (coagulation factor XII (Hageman factor)): implicated via orthology, IEA based on F12 (Rno)
- F2 (coagulation factor II): implicated via orthology, IEA based on F2 (Rno)
- F8 (coagulation factor VIII): implicated via orthology, IEA based on F8 (Rno)
- G6pd2 (glucose-6-phosphate dehydrogenase 2): marker via orthology, IEA based on G6pd (Rno)
- G6pdx (glucose-6-phosphate dehydrogenase X-linked): marker via orthology, IEA based on G6pd (Rno)
- Gpx1 (glutathione peroxidase 1): marker via orthology, IEA based on Gpx1 (Rno)
- Gria1 (glutamate receptor, ionotropic, AMPA1 (alpha 1)): implicated via orthology, IEA based on Gria1 (Rno)
- Grin2a (glutamate receptor, ionotropic, NMDA2A (epsilon 1)): implicated via orthology, IEA based on Grin2a (Rno)
- Grin2b (glutamate receptor, ionotropic, NMDA2B (epsilon 2)): implicated via orthology, IEA based on Grin2b (Rno)
- Icam1 (intercellular adhesion molecule 1): marker via orthology, IEA based on Icam1 (Rno)
- Mthfr (methylenetetrahydrofolate reductase): implicated via orthology, IEA based on MTHFR (Hsa)
- Mtr (5-methyltetrahydrofolate-homocysteine methyltransferase): implicated via orthology, IEA based on MTR (Hsa)
- Ngf (nerve growth factor): marker via orthology, IEA based on Ngf (Rno)
- Nppb (natriuretic peptide type B): marker via orthology, IEA based on Nppb (Rno)
- Sod2 (superoxide dismutase 2, mitochondrial): marker via orthology, IEA based on Sod2 (Rno)

Further genes annotated to more specific terms (8):
Mmadhc Mmachc Cth Thap11 Prdx1 Hcfc1 Lmbrd1 Mtrr
